Phenotype: Crypt hyperplasia
Species: Homo sapiens
Database: Human Phenotype Ontology gene annotations
Description: Crypt hyperplasia denotes elongation of the length of the crypts of Lieberkuhn, a process that initially precedes villous atrophy. Elongation may be caused by expansion of the lamina propria as a result of the proliferation of stromal cells, an influx of inflammatory cells and tissue remodeling.
Identifier: HP:0034588
Parent terms: is a Abnormal small intestinal mucosa morphology

Genes with this phenotype in their diseases (1):
- EPCAM (epithelial cell adhesion molecule): congenital diarrhea 5 with tufting enteropathy (OMIM:613217, 5/5)
